protein prenyltransferase activity
Xenopus laevis, Gene Ontology annotations

Catalysis of the covalent addition of an isoprenoid group such as a farnesyl or geranylgeranyl group via thioether linkages to a cysteine residue in a protein.

Identifier: GO:0008318
Parent terms: is a prenyltransferase activity; is a catalytic activity, acting on a protein
Child terms with annotated genes: protein farnesyltransferase activity (3); protein geranylgeranyltransferase activity (7)
Aspect: molecular function
Evidence codes: IEA electronic annotation

Genes annotated directly: enables, IEA (11):
- pggt1b.L (protein geranylgeranyltransferase type I, beta subunit L homeolog)
- ptar1.S (protein prenyltransferase alpha subunit repeat containing 1 S homeolog)
- fntb.L (farnesyltransferase, CAAX box, subunit beta L homeolog)
- rabggtb.S (Rab geranylgeranyltransferase subunit beta S homeolog)
- rabggta.L (Rab geranylgeranyltransferase subunit alpha L homeolog)
- ptar1.L (protein prenyltransferase alpha subunit repeat containing 1 L homeolog)
- fntb.S (farnesyltransferase, CAAX box, subunit beta S homeolog)
- fnta.S (farnesyltransferase, CAAX box, subunit alpha S homeolog)
- pggt1b.S (protein geranylgeranyltransferase type I, beta subunit S homeolog)
- rabggtb.L (Rab geranylgeranyltransferase subunit beta L homeolog)
- rabggta.S (Rab geranylgeranyltransferase subunit alpha S homeolog)
